# FANCM (FA complementation group M)

Organism: Homo sapiens
Source: ChIP-Atlas target genes
Method: ChIP-seq peaks within 1 kb of the transcription start site, averaged over public experiments; at most 1,000 genes are listed

Genes ranked by mean peak score (13):
MTRNR2L2, USP17L5, USP17L30, USP17L29, USP17L28, USP17L27, USP17L26, USP17L25, USP17L24, CFLAR, USP17L20, USP17L18, USP17L11
